Set: mitotic DNA replication checkpoint (GO:0033314)
Species: Saccharomyces cerevisiae
Database: YeastEnrichr library GO Biological Process 2018
Set type: genes annotated to a Gene Ontology biological process

Genes (10):
SIR3 CDC7 SLD2 MEC3 CDC6 POL2 ORC1 DBF4 CHK1 RAD24
